TCCSUP-urinary tract
Homo sapiens, Enrichr library Achilles fitness

Set type: genes whose shRNA knockdown changes the fitness of a cancer cell line more than in other lines
Resource: http://www.broadinstitute.org/achilles

Fitness increased (259):
NAIP, DEFB4B, PDCD1LG2, ADORA2A-AS1, ZNF655, GGTLC2, SRSF3, ZNF440, PSMB5, ECH1, MCOLN2, DDX46, UTP14C, NUP93, YWHAQ, ZBTB25, IPO9, CNGB3, PPM1B, L1TD1, GGTLC1, SGSM1, RBBP5, XIST, MICOS10,
PEX5, ARHGEF25, PDE6A, PHAX, PVR, MFHAS1, ITGA2B, MS4A2, AP3M1, TCTN1, DEFB4A, C6orf132, KRT5, ZNF101, EXOSC2, EPCIP, SF3B3, BTN2A3P, POLR2C, STON2, SUGT1, GGT3P, APBB3, ELMOD1, FDPSP2,
EGFEM1P, GALNT6, GNB4, CCT5, DHX33, RAD9A, PTEN, PRR11, LOC256880, DHX9, UBL4B, FAM20A, NAA16, GAREM2, PSMD13, LOC100131257, TNFRSF9, PSMB3, NDUFB7, TIMM8A, RAB27A, AMDHD1, CA5B, OGFOD1, KRT24,
ARID1B, SP1, PTCD1, ZNF44, POLR1B, GEMIN2, ISY1, TMX3, MAX, CHRNA5, MYO3B, LOC729732, MAN2A1, PTENP1, CYP20A1, CCL25, MED14, DDX51, ARHGEF39, DPEP2, EBNA1BP2, ITGA9, NDUFAF1, RUBCN, PRXL2A,
ZNF561, ZFP90, PXMP4, LINC00102, LOC100507079, EIF4E, LRRC2, COA8, CEACAM22P, PTGS2, RAB29, COPB2, DGKE, FXN, NAPEPLD, PSMD12, METTL2B, ANKRD20A9P, LOC389834, YARS2, LY75, VCP, CAMKK2, SGCE, WDR82,
MECP2, LOC100129518, LOC100506499, PDE7A, PTAFR, LGR6, FAM177A1, ZHX3, AQP3, PDP2, SLC25A27, MRI1, ZNF252P, DMC1, LOC285819, TSIX, ALDH3B1, PCDHAC1, LOC283299, RTL10, SEPTIN14, BIRC2, SPN, ELOB, LLPH,
IL16, MBD6, RBM26-AS1, KRR1, TRAF3IP2, HSCB, ZNF829, LILRP2, ETNK1, ATP5MF-PTCD1, ZCCHC9, HACD3, AP1S3, SCN2A, ADAMTS18, SCN11A, DNAJB13, CCDC198, CTNNB1, KARS1, ATAD3C, BEND2, SMARCA4, METTL2A, IQCC,
FRAT1, ABCC11, TRMT9B, DTWD2, LOC100294362, TUBGCP4, COQ10B, LSAMP, UGGT1, ARID1A, HEXD-IT1, SLC34A2, SEC22C, RNF146, MCMDC2, RACGAP1, S100A4, SLAMF7, RAB3B, CAD, LOC440704, TM7SF2, INE2, PRPF3, XIAP,
ZNF137P, GTF2A2, LIN28A, SLC14A1, PHC3, KLHL27, EIF6, PTPN14, CPA4, NACA2, TOMM40, CRYAA, C2orf15, ARL16, ABRAXAS1, GTF2H5, CHDH, ORAI2, PIGX, PABIR3, ZFP14, LOC440700, NPTN, ANXA4, DCAF16,
RUNDC1, ANAPC5, ABL2, MECR, BOLA3-DT, PARVA, TGIF2, ABHD14A, TIPE1, C1orf167, ARSD, ESM1, RFPL1S, ZG16, ERLIN2, RAD23A, UTP23, ZBTB8A, APOO, PSMC2, QPRT, ZNF136, CACNA2D4, PIK3C2G, SRSF10,
TTPA, GGT1, AKR1B10, GGT2P, TIPE3, TIGAR, ZNF204P, SNRPD1, SCIN

Fitness decreased (105):
ARNT, FBXO9, NECTIN4, DNAI7, PGM3, BMPR1A, TP53RK, SNRNP27, SPEN, SPINK1, ORM1, G2E3, BAG6, RBM26, TFAP4, FZD3, RLF, DNAJB4, SUZ12, PARP6, SGPL1, CASP8AP2, UGT2A1, FBXW11, NME5,
HNRNPH3, DEGS1, DGKG, ABCA7, GPR19, TRIM27, SLC6A20, EZR, P3H1, PRRG4, CHRFAM7A, CYP26B1, ERCC6, GCKR, ACTC1, TUSC2, GAB1, PKN3, LRRFIP2, PPP1R12A, RGS9, GRIA4, ZBTB40, ERF, INPP5D,
HIF1A, CETN3, ZEB2, APPBP2, TMPRSS11D, RAB21, ZKSCAN7, ADH1A, NRG1, PAX8, POLDIP3, NDUFB3, C5, MGP, USP10, ADGRE5, GCNT2, KAT7, ATP12A, CYP2B6, BMPR2, PRODH, ALX4, ROCK1, TAS2R5,
TRIP10, GIT2, CD200R1, UGT1A1, WWOX, UGT1A4, EDN1, UCK1, ADH6, KCNJ8, TBC1D9B, NAA25, HOXD11, TSTD2, EPCAM, NDUFA8, UGT1A3, UGT1A5, ZNF800, LPAR2, STRADA, VTI1A, SAP30L, PSIP1, SIRPA,
VAMP7, GABRA3, H4C13, TAF4, SLC25A40
